alimentary system mesenchyme
Mus musculus, Alliance of Genome Resources curated wild-type expression

Identifier: EMAPA:32886
Parent terms: is a embryo mesenchyme; part of alimentary system
Child terms with annotated genes: gut mesenchyme (480); oral region mesenchyme (560)
Aspect: anatomical structure
Further genes annotated only to more specific terms: 826

Genes expressed here (6):
- Cbs (cystathionine beta-synthase): (TS20, RNA in situ) PMID:12588964
- Col6a1 (collagen, type VI, alpha 1): (TS21, RNA in situ) PMID:8853993
- Extl3 (exostosin-like glycosyltransferase 3): (TS20, RNA in situ) PMID:14618397
- Gdnf (glial cell line derived neurotrophic factor): (TS20, RNA in situ) PMID:8854889; (TS17, RNA in situ) PMID:8854889; 2 more
- H1f10 (H1.10 linker histone): (TS17, immunohistochemistry) PMID:28766996
- Mest (mesoderm specific transcript): (TS20, RNA in situ)
